# ZBTB8A (zinc finger and BTB domain containing 8A)

Organism: Homo sapiens
Source: ChEA3 tissue library, lymphatic
Content: genes co-expressed with the factor in samples of this tissue

Co-expressed genes (300):
OPHN1, GDPGP1, LRTOMT, HYPK, ATAD3C, CDH7, MGAT4C, ZNF713, ETFBKMT, ZBTB8B, RP11-354K4.1, E2F3P2, RP11-270M14.1, AC019109.1, RP11-44F14.1, CFAP97D1, CYP27C1, METTL2B, HMGB1P39, CDV3P1, RP11-208P4.1, LRAT, MTFMT, RP11-809N15.3, SLC35E3,
RP11-347C12.3, RP11-346I3.2, RBM22P2, MTND4P30, MTND2P12, SAG, RP11-339B9.1, TRIM16L, RPS6P20, IAPP, TTC19, DIRAS2, MPLKIP, RP11-2I17.1, RP11-566K19.12, RP11-44M6.3, LRRC57, RPL21P135, RP11-583F2.1, TERB1, MKRN9P, IGHVII-30-43, DEGS2, CIMIP5, ZNF70,
CYP20A1, ORC6, GUSBP3, BSND, SHC1P2, FAM227A, CFAP107, SLC36A2, TMEM145, AC073065.3, RP11-307A17.2, CMB9-22P13.1, HERC2P5, AL354828.1, ZNF90, BNIP3P37, TRIM72, RP11-820K3.2, RP1-3E10.2, HERC2P8, TSPAN10, TSSC2, RP11-503N18.5, RPL39L, CTC-539A10.7,
ATG10, CDHR4, SPATA31A7, AC010287.1, NACA4P, PCDHGA10, AC010886.2, HNRNPA1P54, ZNF793, AC016712.1, RP11-691N7.6, PMCHL1, SPINK9, LIN28A, RP11-473P24.2, ENSAP1, NDUFV3, CCDC122, RP1-102G20.2, HMGB1P21, HMGB1P12, RP11-1099M24.7, TSLIG1, CARM1LP, ZNF556,
RP1-182O16.1, MGC2752, RIMS2, PTMAP2, NPM1P8, RP5-837J1.1, PCDHA9, CTD-2521M24.4, LDHBP1, AC012454.4, RPS20P22, SPACA9, HSPD1P1, C2orf80, AP000568.2, RP11-344H11.5, RP11-310N16.1, RP11-229P13.2, RP11-2J18.1, KCNK12, RP1-296G17.3, GFRAL, ZNF26, FSCN3, CACNG8,
MARVELD3, LLNLF-187D8.1, GOLGA6L1, HDIP1, RP11-153I24.5, ZNF273, GMFB, HSP90AB6P, RPS15AP25, RHBG, ZFP42, ARMC10, ARHGAP42P4, B3GNT6, XXBAC-BCX105G6.12, ZNF283, MRPS17P1, PCDHGA6, RP3-476K8.4, SEPTIN7P7, CTC-260F20.3, RPLP1P11, RP11-209M4.1, C2CD3, RP11-486A14.1,
RP11-512F24.1, RP1-34L19.1, ZDHHC24, PPIL6, RP11-382D8.5, RPL21P75, AGPS-DT, RP13-93L13.2, AC005795.1, TRIM73, RP3-340H11.2, NANOG, MS4A10, AL928654.7, IFT22, MOG, RBFOX3, RPL36A-HNRNPH2, CFAP221, ZNF426, CNNM2, CTD-2550O8.5, RP11-123M21.2, UBXN2A, AC009967.3,
ACTG1P9, HAP1, SLC25A21, PCMTD1P2, XPNPEP3, PIN4P1, RP11-163E9.1, STAG3L2, RP4-775C13.1, KCNA7, AIMP1P1, H3-5, ZFAND6P1, OR51E2, YWHAQP7, ZC3H8, POU5F1B, CRX, SLC28A2, HEPACAM, RP5-859M6.1, AC108039.1, HSPD1P8, NOS1, HNRNPKP3,
RPSAP48, CRPPA, SNX6P1, RP11-777B9.4, RP11-42O15.2, RPL10P1, RAD9A, LRRFIP1P1, FBXO36, UQCRHL, RP11-542E6.3, RSPH3, GALR1, RIOK3P1, VPS35P1, RP11-864N7.2, RP11-666O2.5, HNRNPA1P46, UBE2HP1, PPP5D1P, RP11-1016B18.1, RP11-543E8.2, DISP2, SYNC, RPS23P7,
DAAM1, RP3-510O8.3, ATP1B4, RIPPLY3, RP11-74M13.4, TARDBPP1, IZUMO1, FOXL2NB, CHST5, UBBP3, PCDHGB6, AC110926.4, AGBL4, PLA2G2C, PCDHGA8, C17orf75, RP11-87C12.2, FRG2, FRRS1L, RP11-586D19.1, LRRC69, ZNF382, TCEA1P3, APOOL, SERBP1P6,
C2orf81, TMEM130, RP11-365F18.3, PABPC3, NANOGP10, THAP12P2, FAM110D, TRMT9B, CTC-661I16.2, AC074019.2, HMGB3P11, SDCCAG8, RP11-331G2.6, GPM6A, SPACA6, SLITRK4, RDH13, AC092638.2, AC005363.9, AL360294.1, RP11-362F19.2, DDX50P1, SERBP1P3, ZNF396, TVP23C,
RP11-804M7.1, MOGAT3, NPAP1P3, RP4-570O12.2, ICA1L, ZKSCAN3, PPP1R2P5, BEND2, GATC, AIPL1, RP5-836E8.1, TRMT10B, RPL7P54, AP000619.6, BORCS8, TMEM192, AC009502.1, MICOS10-NBL1, ZNG1B, CFAP74, C2orf68, CHST6, CCNB3P1, NUCKS1P1, SVOP
